Organism: Rattus norvegicus
Source: MSigDB C2, Enrichment Map gene sets
Note: members projected from human orthologs

Genes (47):
Itga5 Elk1 Elf2 Stat5b Plg Grb2 Cdkn1a Mapk8 F2 Shc1 Fyn Mapk3 Nfkb1 Tnf Fes Angpt2 Ptk2 Foxo1 Crk Akt1 Angpt4 Grb7 Ets1 Pik3r1 Nck1
Pxn Fn1 Dok2 Mapk1 Agtr1a Fgf2 Rela Bmx Ptpn11 Mmp2 Angpt1 Nos3 Rasa1 Pld2 Itgb1 Stat5a Grb14 Pak1 Tek Rac1 Mapk14 Elf1

Pathway: PID_ANGIOPOIETIN_RECEPTOR_PATHWAY
